Organism: Homo sapiens
Source: MSigDB 2026.2.Hs, GO biological process

Members (13):
CDA DPYD DPYS ENTPD4 ENTPD5 ENTPD6 ENTPD7 NT5C NT5C3A NT5M UPB1 UPP1 UPP2

Gene set: GOBP_PYRIMIDINE_RIBONUCLEOTIDE_CATABOLIC_PROCESS
pyrimidine ribonucleotide catabolic process
Exact source: GO:0009222
